Organism: Homo sapiens
Source: miEAA, KEGG mature

microRNAs (989):
hsa-let-7a-5p, hsa-let-7b-3p, hsa-let-7b-5p, hsa-let-7c-5p, hsa-let-7d-5p, hsa-let-7e-5p, hsa-let-7f-5p, hsa-let-7g-5p, hsa-let-7i-5p, hsa-miR-1-3p, hsa-miR-100-3p, hsa-miR-100-5p, hsa-miR-101-5p, hsa-miR-103a-3p, hsa-miR-103b, hsa-miR-105-5p, hsa-miR-106a-3p, hsa-miR-106a-5p, hsa-miR-106b-5p, hsa-miR-107, hsa-miR-10a-3p, hsa-miR-10a-5p, hsa-miR-10b-5p, hsa-miR-1178-3p, hsa-miR-1184,
hsa-miR-1200, hsa-miR-1205, hsa-miR-1207-5p, hsa-miR-1208, hsa-miR-122-5p, hsa-miR-1225-3p, hsa-miR-1226-3p, hsa-miR-1227-3p, hsa-miR-1228-3p, hsa-miR-122b-3p, hsa-miR-1233-3p, hsa-miR-1233-5p, hsa-miR-1236-3p, hsa-miR-1237-3p, hsa-miR-124-3p, hsa-miR-124-5p, hsa-miR-1247-3p, hsa-miR-1249-5p, hsa-miR-1251-3p, hsa-miR-125a-3p, hsa-miR-125a-5p, hsa-miR-125b-2-3p, hsa-miR-125b-5p, hsa-miR-126-3p, hsa-miR-1260b,
hsa-miR-1261, hsa-miR-127-5p, hsa-miR-1271-3p, hsa-miR-1272, hsa-miR-1273h-5p, hsa-miR-1276, hsa-miR-1277-5p, hsa-miR-1278, hsa-miR-128-3p, hsa-miR-1281, hsa-miR-1282, hsa-miR-129-5p, hsa-miR-1292-5p, hsa-miR-1294, hsa-miR-1296-5p, hsa-miR-1297, hsa-miR-1301-3p, hsa-miR-1302, hsa-miR-1303, hsa-miR-1304-3p, hsa-miR-1304-5p, hsa-miR-1306-3p, hsa-miR-1306-5p, hsa-miR-1307-3p, hsa-miR-130a-3p,
hsa-miR-130b-3p, hsa-miR-130b-5p, hsa-miR-132-3p, hsa-miR-1321, hsa-miR-133a-3p, hsa-miR-134-5p, hsa-miR-1343-3p, hsa-miR-1343-5p, hsa-miR-136-5p, hsa-miR-138-5p, hsa-miR-139-5p, hsa-miR-141-5p, hsa-miR-142-3p, hsa-miR-142-5p, hsa-miR-143-3p, hsa-miR-143-5p, hsa-miR-145-5p, hsa-miR-1468-3p, hsa-miR-146a-5p, hsa-miR-146b-5p, hsa-miR-148a-3p, hsa-miR-148b-3p, hsa-miR-149-3p, hsa-miR-149-5p, hsa-miR-150-5p,
hsa-miR-151a-5p, hsa-miR-152-3p, hsa-miR-153-3p, hsa-miR-154-5p, hsa-miR-155-3p, hsa-miR-155-5p, hsa-miR-15a-5p, hsa-miR-15b-5p, hsa-miR-16-2-3p, hsa-miR-16-5p, hsa-miR-17-3p, hsa-miR-17-5p, hsa-miR-181a-5p, hsa-miR-181b-2-3p, hsa-miR-181b-5p, hsa-miR-181c-5p, hsa-miR-181d-5p, hsa-miR-1825, hsa-miR-1827, hsa-miR-183-5p, hsa-miR-185-5p, hsa-miR-186-3p, hsa-miR-186-5p, hsa-miR-187-3p, hsa-miR-18a-3p,
hsa-miR-18a-5p, hsa-miR-18b-5p, hsa-miR-190a-5p, hsa-miR-190b-5p, hsa-miR-1910-3p, hsa-miR-1911-5p, hsa-miR-1914-3p, hsa-miR-1914-5p, hsa-miR-1915-3p, hsa-miR-192-5p, hsa-miR-193b-3p, hsa-miR-193b-5p, hsa-miR-195-3p, hsa-miR-195-5p, hsa-miR-196a-5p, hsa-miR-197-3p, hsa-miR-197-5p, hsa-miR-1976, hsa-miR-199a-5p, hsa-miR-19a-3p, hsa-miR-19b-1-5p, hsa-miR-19b-3p, hsa-miR-202-3p, hsa-miR-202-5p, hsa-miR-203a-3p,
hsa-miR-204-5p, hsa-miR-205-5p, hsa-miR-2053, hsa-miR-208a-5p, hsa-miR-208b-5p, hsa-miR-20a-5p, hsa-miR-20b-3p, hsa-miR-20b-5p, hsa-miR-21-3p, hsa-miR-21-5p, hsa-miR-210-3p, hsa-miR-2110, hsa-miR-2114-5p, hsa-miR-2116-3p, hsa-miR-2117, hsa-miR-212-3p, hsa-miR-212-5p, hsa-miR-214-3p, hsa-miR-214-5p, hsa-miR-215-5p, hsa-miR-216a-5p, hsa-miR-216b-5p, hsa-miR-218-5p, hsa-miR-219a-1-3p, hsa-miR-219b-3p,
hsa-miR-22-3p, hsa-miR-221-3p, hsa-miR-221-5p, hsa-miR-222-3p, hsa-miR-222-5p, hsa-miR-223-3p, hsa-miR-223-5p, hsa-miR-224-5p, hsa-miR-2276-5p, hsa-miR-2355-5p, hsa-miR-2392, hsa-miR-23a-3p, hsa-miR-23a-5p, hsa-miR-23b-3p, hsa-miR-23b-5p, hsa-miR-24-3p, hsa-miR-2467-3p, hsa-miR-2467-5p, hsa-miR-25-3p, hsa-miR-25-5p, hsa-miR-2681-5p, hsa-miR-26a-1-3p, hsa-miR-26a-2-3p, hsa-miR-26a-5p, hsa-miR-26b-5p,
hsa-miR-27a-3p, hsa-miR-27b-3p, hsa-miR-27b-5p, hsa-miR-2861, hsa-miR-296-3p, hsa-miR-296-5p, hsa-miR-297, hsa-miR-299-3p, hsa-miR-29a-3p, hsa-miR-29b-3p, hsa-miR-29c-3p, hsa-miR-301a-3p, hsa-miR-301b-3p, hsa-miR-302a-3p, hsa-miR-302b-3p, hsa-miR-302b-5p, hsa-miR-302c-3p, hsa-miR-302c-5p, hsa-miR-302d-3p, hsa-miR-302d-5p, hsa-miR-302e, hsa-miR-302f, hsa-miR-3064-3p, hsa-miR-3065-5p, hsa-miR-3074-5p,
hsa-miR-30a-3p, hsa-miR-30a-5p, hsa-miR-30b-3p, hsa-miR-30b-5p, hsa-miR-30c-1-3p, hsa-miR-30c-2-3p, hsa-miR-30c-5p, hsa-miR-30d-3p, hsa-miR-30d-5p, hsa-miR-30e-3p, hsa-miR-30e-5p, hsa-miR-31-3p, hsa-miR-31-5p, hsa-miR-3116, hsa-miR-3118, hsa-miR-3121-3p, hsa-miR-3124-3p, hsa-miR-3125, hsa-miR-3126-5p, hsa-miR-3130-5p, hsa-miR-3132, hsa-miR-3134, hsa-miR-3135b, hsa-miR-3136-5p, hsa-miR-3140-3p,
hsa-miR-3143, hsa-miR-3145-5p, hsa-miR-3150a-3p, hsa-miR-3150b-3p, hsa-miR-3154, hsa-miR-3156-5p, hsa-miR-3158-5p, hsa-miR-3159, hsa-miR-3160-3p, hsa-miR-3160-5p, hsa-miR-3161, hsa-miR-3162-3p, hsa-miR-3163, hsa-miR-3167, hsa-miR-3170, hsa-miR-3173-3p, hsa-miR-3174, hsa-miR-3175, hsa-miR-3176, hsa-miR-3179, hsa-miR-3180-5p, hsa-miR-3182, hsa-miR-3184-5p, hsa-miR-3185, hsa-miR-3187-3p,
hsa-miR-3188, hsa-miR-3190-3p, hsa-miR-3190-5p, hsa-miR-3192-5p, hsa-miR-3198, hsa-miR-3199, hsa-miR-32-3p, hsa-miR-32-5p, hsa-miR-3202, hsa-miR-320a-3p, hsa-miR-320b, hsa-miR-320c, hsa-miR-320d, hsa-miR-320e, hsa-miR-324-3p, hsa-miR-324-5p, hsa-miR-326, hsa-miR-328-3p, hsa-miR-329-3p, hsa-miR-330-5p, hsa-miR-331-3p, hsa-miR-335-3p, hsa-miR-335-5p, hsa-miR-337-3p, hsa-miR-338-5p,
hsa-miR-339-3p, hsa-miR-339-5p, hsa-miR-33a-3p, hsa-miR-33a-5p, hsa-miR-33b-3p, hsa-miR-33b-5p, hsa-miR-340-3p, hsa-miR-340-5p, hsa-miR-342-3p, hsa-miR-346, hsa-miR-34a-3p, hsa-miR-34a-5p, hsa-miR-34b-3p, hsa-miR-34c-5p, hsa-miR-3529-3p, hsa-miR-3606-3p, hsa-miR-3609, hsa-miR-361-3p, hsa-miR-361-5p, hsa-miR-3612, hsa-miR-3613-3p, hsa-miR-3614-3p, hsa-miR-3614-5p, hsa-miR-3616-3p, hsa-miR-3617-5p,
hsa-miR-3619-5p, hsa-miR-362-3p, hsa-miR-362-5p, hsa-miR-3622a-3p, hsa-miR-3622a-5p, hsa-miR-3622b-3p, hsa-miR-363-3p, hsa-miR-3652, hsa-miR-3658, hsa-miR-365a-3p, hsa-miR-365a-5p, hsa-miR-365b-3p, hsa-miR-365b-5p, hsa-miR-3663-5p, hsa-miR-3664-3p, hsa-miR-3665, hsa-miR-3666, hsa-miR-3667-3p, hsa-miR-367-3p, hsa-miR-3671, hsa-miR-3674, hsa-miR-3678-3p, hsa-miR-3679-3p, hsa-miR-3680-3p, hsa-miR-3682-5p,
hsa-miR-3685, hsa-miR-3689a-3p, hsa-miR-3689a-5p, hsa-miR-3689b-3p, hsa-miR-3689b-5p, hsa-miR-3689c, hsa-miR-3689d, hsa-miR-3689e, hsa-miR-3689f, hsa-miR-3692-3p, hsa-miR-370-5p, hsa-miR-3714, hsa-miR-371a-3p, hsa-miR-371a-5p, hsa-miR-371b-3p, hsa-miR-371b-5p, hsa-miR-372-3p, hsa-miR-372-5p, hsa-miR-373-3p, hsa-miR-373-5p, hsa-miR-374a-5p, hsa-miR-375-3p, hsa-miR-376a-3p, hsa-miR-376b-3p, hsa-miR-376c-3p,
hsa-miR-377-5p, hsa-miR-378a-3p, hsa-miR-378a-5p, hsa-miR-381-3p, hsa-miR-382-5p, hsa-miR-383-5p, hsa-miR-384, hsa-miR-3916, hsa-miR-3918, hsa-miR-3919, hsa-miR-3922-3p, hsa-miR-3922-5p, hsa-miR-3925-5p, hsa-miR-3926, hsa-miR-3927-5p, hsa-miR-3928-5p, hsa-miR-3929, hsa-miR-3940-5p, hsa-miR-3941, hsa-miR-3944-5p, hsa-miR-3975, hsa-miR-3976, hsa-miR-3977, hsa-miR-3978, hsa-miR-412-3p,
hsa-miR-421, hsa-miR-423-3p, hsa-miR-423-5p, hsa-miR-424-5p, hsa-miR-425-3p, hsa-miR-4252, hsa-miR-4255, hsa-miR-4257, hsa-miR-4260, hsa-miR-4261, hsa-miR-4262, hsa-miR-4269, hsa-miR-4270, hsa-miR-4271, hsa-miR-4272, hsa-miR-4273, hsa-miR-4279, hsa-miR-4282, hsa-miR-4284, hsa-miR-4286, hsa-miR-4290, hsa-miR-4294, hsa-miR-4295, hsa-miR-4298, hsa-miR-4300,
hsa-miR-4306, hsa-miR-4307, hsa-miR-4309, hsa-miR-4312, hsa-miR-4315, hsa-miR-4316, hsa-miR-4320, hsa-miR-4328, hsa-miR-4421, hsa-miR-4422, hsa-miR-4424, hsa-miR-4425, hsa-miR-4426, hsa-miR-4428, hsa-miR-4429, hsa-miR-4430, hsa-miR-4432, hsa-miR-4433a-3p, hsa-miR-4433b-3p, hsa-miR-4435, hsa-miR-4436a, hsa-miR-4436b-3p, hsa-miR-4436b-5p, hsa-miR-4438, hsa-miR-4439,
hsa-miR-4441, hsa-miR-4455, hsa-miR-4456, hsa-miR-4457, hsa-miR-4458, hsa-miR-4465, hsa-miR-4469, hsa-miR-4473, hsa-miR-4476, hsa-miR-4478, hsa-miR-448, hsa-miR-4482-3p, hsa-miR-4482-5p, hsa-miR-4485-5p, hsa-miR-4486, hsa-miR-4491, hsa-miR-4496, hsa-miR-449a, hsa-miR-449b-3p, hsa-miR-449b-5p, hsa-miR-4500, hsa-miR-4507, hsa-miR-450a-2-3p, hsa-miR-450b-5p, hsa-miR-4512,
hsa-miR-4513, hsa-miR-4514, hsa-miR-451a, hsa-miR-452-3p, hsa-miR-452-5p, hsa-miR-4522, hsa-miR-4524a-3p, hsa-miR-4524a-5p, hsa-miR-4524b-5p, hsa-miR-4530, hsa-miR-4533, hsa-miR-4534, hsa-miR-4537, hsa-miR-4539, hsa-miR-454-3p, hsa-miR-455-3p, hsa-miR-4634, hsa-miR-4635, hsa-miR-4637, hsa-miR-4638-5p, hsa-miR-4640-5p, hsa-miR-4644, hsa-miR-4645-3p, hsa-miR-4645-5p, hsa-miR-4647,
hsa-miR-4648, hsa-miR-4649-3p, hsa-miR-4649-5p, hsa-miR-4650-3p, hsa-miR-4651, hsa-miR-4657, hsa-miR-4659a-3p, hsa-miR-4659a-5p, hsa-miR-4659b-3p, hsa-miR-4659b-5p, hsa-miR-466, hsa-miR-4662b, hsa-miR-4666b, hsa-miR-4671-3p, hsa-miR-4672, hsa-miR-4673, hsa-miR-4677-3p, hsa-miR-4680-5p, hsa-miR-4682, hsa-miR-4684-5p, hsa-miR-4690-5p, hsa-miR-4691-3p, hsa-miR-4691-5p, hsa-miR-4692, hsa-miR-4693-3p,
hsa-miR-4694-3p, hsa-miR-4695-5p, hsa-miR-4698, hsa-miR-4701-5p, hsa-miR-4704-3p, hsa-miR-4705, hsa-miR-4709-5p, hsa-miR-4710, hsa-miR-4712-3p, hsa-miR-4713-5p, hsa-miR-4715-3p, hsa-miR-4716-5p, hsa-miR-4719, hsa-miR-4722-3p, hsa-miR-4722-5p, hsa-miR-4725-3p, hsa-miR-4726-3p, hsa-miR-4726-5p, hsa-miR-4728-5p, hsa-miR-4729, hsa-miR-4731-3p, hsa-miR-4731-5p, hsa-miR-4735-3p, hsa-miR-4736, hsa-miR-4738-3p,
hsa-miR-4739, hsa-miR-4742-3p, hsa-miR-4742-5p, hsa-miR-4743-5p, hsa-miR-4748, hsa-miR-4753-3p, hsa-miR-4753-5p, hsa-miR-4755-3p, hsa-miR-4756-5p, hsa-miR-4757-5p, hsa-miR-4762-3p, hsa-miR-4763-3p, hsa-miR-4768-3p, hsa-miR-4772-3p, hsa-miR-4772-5p, hsa-miR-4773, hsa-miR-4776-3p, hsa-miR-4778-5p, hsa-miR-4779, hsa-miR-4781-3p, hsa-miR-4783-5p, hsa-miR-4784, hsa-miR-4793-3p, hsa-miR-4793-5p, hsa-miR-4795-3p,
hsa-miR-4796-3p, hsa-miR-4797-5p, hsa-miR-4801, hsa-miR-4802-3p, hsa-miR-4803, hsa-miR-484, hsa-miR-485-5p, hsa-miR-494-3p, hsa-miR-495-3p, hsa-miR-496, hsa-miR-497-5p, hsa-miR-498-5p, hsa-miR-499a-3p, hsa-miR-499b-3p, hsa-miR-5000-3p, hsa-miR-5000-5p, hsa-miR-5001-3p, hsa-miR-5003-3p, hsa-miR-5003-5p, hsa-miR-5004-3p, hsa-miR-500b-3p, hsa-miR-500b-5p, hsa-miR-501-5p, hsa-miR-5011-3p, hsa-miR-502-5p,
hsa-miR-503-5p, hsa-miR-504-3p, hsa-miR-505-3p, hsa-miR-507, hsa-miR-508-3p, hsa-miR-508-5p, hsa-miR-5088-3p, hsa-miR-5089-3p, hsa-miR-5089-5p, hsa-miR-510-5p, hsa-miR-511-3p, hsa-miR-512-3p, hsa-miR-513a-3p, hsa-miR-513b-5p, hsa-miR-513c-3p, hsa-miR-513c-5p, hsa-miR-514b-5p, hsa-miR-515-3p, hsa-miR-516a-5p, hsa-miR-5186, hsa-miR-518a-5p, hsa-miR-5194, hsa-miR-5196-3p, hsa-miR-519a-3p, hsa-miR-519b-3p,
hsa-miR-519c-3p, hsa-miR-519d-3p, hsa-miR-519e-3p, hsa-miR-520a-3p, hsa-miR-520a-5p, hsa-miR-520b-3p, hsa-miR-520c-3p, hsa-miR-520d-3p, hsa-miR-520d-5p, hsa-miR-520e-3p, hsa-miR-520f-3p, hsa-miR-520g-3p, hsa-miR-520h, hsa-miR-524-5p, hsa-miR-525-5p, hsa-miR-526b-3p, hsa-miR-526b-5p, hsa-miR-527, hsa-miR-532-3p, hsa-miR-532-5p, hsa-miR-539-5p, hsa-miR-541-5p, hsa-miR-542-3p, hsa-miR-544a, hsa-miR-544b,
hsa-miR-545-3p, hsa-miR-548aa, hsa-miR-548ac, hsa-miR-548ad-3p, hsa-miR-548ae-3p, hsa-miR-548ah-3p, hsa-miR-548ah-5p, hsa-miR-548aj-3p, hsa-miR-548am-3p, hsa-miR-548ap-3p, hsa-miR-548aq-3p, hsa-miR-548as-3p, hsa-miR-548au-3p, hsa-miR-548av-3p, hsa-miR-548av-5p, hsa-miR-548aw, hsa-miR-548bb-3p, hsa-miR-548d-3p, hsa-miR-548g-3p, hsa-miR-548h-3p, hsa-miR-548j-3p, hsa-miR-548k, hsa-miR-548l, hsa-miR-548n, hsa-miR-548p,
hsa-miR-548s, hsa-miR-548t-3p, hsa-miR-548u, hsa-miR-548x-3p, hsa-miR-548z, hsa-miR-550a-3-5p, hsa-miR-550a-5p, hsa-miR-550b-2-5p, hsa-miR-552-3p, hsa-miR-556-5p, hsa-miR-557, hsa-miR-5572, hsa-miR-5581-3p, hsa-miR-5587-5p, hsa-miR-5588-3p, hsa-miR-5589-5p, hsa-miR-5590-3p, hsa-miR-5590-5p, hsa-miR-5591-5p, hsa-miR-561-5p, hsa-miR-562, hsa-miR-564, hsa-miR-567, hsa-miR-5680, hsa-miR-5682,
hsa-miR-5688, hsa-miR-5689, hsa-miR-5690, hsa-miR-5693, hsa-miR-5694, hsa-miR-5696, hsa-miR-5697, hsa-miR-5698, hsa-miR-5699-3p, hsa-miR-570-3p, hsa-miR-571, hsa-miR-574-5p, hsa-miR-579-3p, hsa-miR-580-3p, hsa-miR-582-5p, hsa-miR-587, hsa-miR-588, hsa-miR-589-3p, hsa-miR-589-5p, hsa-miR-591, hsa-miR-593-3p, hsa-miR-595, hsa-miR-599, hsa-miR-603, hsa-miR-605-3p,
hsa-miR-607, hsa-miR-6073, hsa-miR-6074, hsa-miR-6076, hsa-miR-6077, hsa-miR-6079, hsa-miR-608, hsa-miR-6086, hsa-miR-610, hsa-miR-6124, hsa-miR-6131, hsa-miR-6132, hsa-miR-6134, hsa-miR-615-3p, hsa-miR-616-5p, hsa-miR-6165, hsa-miR-619-3p, hsa-miR-619-5p, hsa-miR-622, hsa-miR-624-3p, hsa-miR-624-5p, hsa-miR-625-3p, hsa-miR-627-5p, hsa-miR-629-3p, hsa-miR-630,
hsa-miR-641, hsa-miR-642a-5p, hsa-miR-642b-5p, hsa-miR-646, hsa-miR-648, hsa-miR-6499-3p, hsa-miR-650, hsa-miR-6500-3p, hsa-miR-6504-3p, hsa-miR-6506-5p, hsa-miR-6507-3p, hsa-miR-6508-3p, hsa-miR-6509-3p, hsa-miR-6509-5p, hsa-miR-651-3p, hsa-miR-6510-5p, hsa-miR-6511a-3p, hsa-miR-6511a-5p, hsa-miR-6511b-3p, hsa-miR-6511b-5p, hsa-miR-6512-3p, hsa-miR-6513-3p, hsa-miR-6514-3p, hsa-miR-6515-3p, hsa-miR-6516-3p,
hsa-miR-6516-5p, hsa-miR-652-3p, hsa-miR-656-3p, hsa-miR-658, hsa-miR-660-3p, hsa-miR-661, hsa-miR-663a, hsa-miR-663b, hsa-miR-664a-3p, hsa-miR-664b-3p, hsa-miR-665, hsa-miR-671-5p, hsa-miR-6715b-3p, hsa-miR-6715b-5p, hsa-miR-6720-5p, hsa-miR-6722-5p, hsa-miR-6726-5p, hsa-miR-6727-3p, hsa-miR-6729-5p, hsa-miR-6732-3p, hsa-miR-6732-5p, hsa-miR-6734-3p, hsa-miR-6734-5p, hsa-miR-6735-3p, hsa-miR-6736-3p,
hsa-miR-6738-5p, hsa-miR-6740-5p, hsa-miR-6741-3p, hsa-miR-6742-3p, hsa-miR-6744-3p, hsa-miR-6746-5p, hsa-miR-6747-3p, hsa-miR-6749-3p, hsa-miR-6750-5p, hsa-miR-6751-5p, hsa-miR-6752-5p, hsa-miR-6754-3p, hsa-miR-6754-5p, hsa-miR-6755-5p, hsa-miR-6756-5p, hsa-miR-6758-5p, hsa-miR-676-5p, hsa-miR-6760-3p, hsa-miR-6761-5p, hsa-miR-6763-5p, hsa-miR-6764-5p, hsa-miR-6765-3p, hsa-miR-6765-5p, hsa-miR-6766-5p, hsa-miR-6770-5p,
hsa-miR-6771-5p, hsa-miR-6776-3p, hsa-miR-6778-3p, hsa-miR-6778-5p, hsa-miR-6779-5p, hsa-miR-6780a-5p, hsa-miR-6780b-5p, hsa-miR-6783-3p, hsa-miR-6783-5p, hsa-miR-6785-5p, hsa-miR-6787-3p, hsa-miR-6788-3p, hsa-miR-6788-5p, hsa-miR-6791-3p, hsa-miR-6792-3p, hsa-miR-6797-3p, hsa-miR-6797-5p, hsa-miR-6799-5p, hsa-miR-6801-3p, hsa-miR-6803-5p, hsa-miR-6806-3p, hsa-miR-6807-5p, hsa-miR-6808-5p, hsa-miR-6810-3p, hsa-miR-6810-5p,
hsa-miR-6811-3p, hsa-miR-6811-5p, hsa-miR-6814-5p, hsa-miR-6815-5p, hsa-miR-6817-3p, hsa-miR-6818-3p, hsa-miR-6819-3p, hsa-miR-6822-5p, hsa-miR-6825-5p, hsa-miR-6826-3p, hsa-miR-6828-5p, hsa-miR-6829-3p, hsa-miR-6833-5p, hsa-miR-6835-3p, hsa-miR-6835-5p, hsa-miR-6836-5p, hsa-miR-6837-3p, hsa-miR-6838-5p, hsa-miR-6839-3p, hsa-miR-6840-3p, hsa-miR-6842-5p, hsa-miR-6843-3p, hsa-miR-6844, hsa-miR-6848-3p, hsa-miR-6849-3p,
hsa-miR-6851-5p, hsa-miR-6852-5p, hsa-miR-6855-3p, hsa-miR-6855-5p, hsa-miR-6856-5p, hsa-miR-6857-3p, hsa-miR-6857-5p, hsa-miR-6859-5p, hsa-miR-6865-5p, hsa-miR-6866-5p, hsa-miR-6867-5p, hsa-miR-6868-3p, hsa-miR-6868-5p, hsa-miR-6871-3p, hsa-miR-6871-5p, hsa-miR-6872-3p, hsa-miR-6873-3p, hsa-miR-6875-5p, hsa-miR-6876-5p, hsa-miR-6877-3p, hsa-miR-6878-3p, hsa-miR-6879-3p, hsa-miR-6880-5p, hsa-miR-6882-5p, hsa-miR-6883-3p,
hsa-miR-6883-5p, hsa-miR-6884-5p, hsa-miR-6885-3p, hsa-miR-6888-5p, hsa-miR-6889-3p, hsa-miR-6890-3p, hsa-miR-6890-5p, hsa-miR-6891-5p, hsa-miR-6892-3p, hsa-miR-6893-5p, hsa-miR-6894-5p, hsa-miR-6895-3p, hsa-miR-7-1-3p, hsa-miR-7-2-3p, hsa-miR-7-5p, hsa-miR-7106-5p, hsa-miR-7110-3p, hsa-miR-7110-5p, hsa-miR-7112-5p, hsa-miR-7150, hsa-miR-7151-3p, hsa-miR-7152-5p, hsa-miR-7154-3p, hsa-miR-7156-3p, hsa-miR-7156-5p,
hsa-miR-7159-3p, hsa-miR-7160-5p, hsa-miR-7161-5p, hsa-miR-7162-3p, hsa-miR-744-3p, hsa-miR-744-5p, hsa-miR-7515, hsa-miR-761, hsa-miR-765, hsa-miR-766-3p, hsa-miR-766-5p, hsa-miR-767-5p, hsa-miR-7703, hsa-miR-7843-3p, hsa-miR-7844-5p, hsa-miR-7845-5p, hsa-miR-7847-3p, hsa-miR-7851-3p, hsa-miR-7853-5p, hsa-miR-7855-5p, hsa-miR-7977, hsa-miR-802, hsa-miR-8052, hsa-miR-8054, hsa-miR-8055,
hsa-miR-8057, hsa-miR-8073, hsa-miR-8077, hsa-miR-8081, hsa-miR-8082, hsa-miR-8088, hsa-miR-8485, hsa-miR-873-5p, hsa-miR-874-3p, hsa-miR-876-5p, hsa-miR-877-3p, hsa-miR-877-5p, hsa-miR-885-5p, hsa-miR-887-3p, hsa-miR-887-5p, hsa-miR-888-5p, hsa-miR-890, hsa-miR-891a-3p, hsa-miR-891a-5p, hsa-miR-891b, hsa-miR-9-3p, hsa-miR-9-5p, hsa-miR-920, hsa-miR-92a-3p, hsa-miR-92b-3p,
hsa-miR-93-3p, hsa-miR-93-5p, hsa-miR-933, hsa-miR-935, hsa-miR-937-5p, hsa-miR-939-3p, hsa-miR-939-5p, hsa-miR-940, hsa-miR-941, hsa-miR-942-3p, hsa-miR-942-5p, hsa-miR-95-5p, hsa-miR-96-5p, hsa-miR-98-5p

microRNA set: Legionellosis
